Organism: Caenorhabditis elegans
Source: Alliance of Genome Resources curated wild-type expression

Genes expressed here (1):
- pal-1 (Homeobox protein pal-1): (Nematoda Life Stage, immunohistochemistry) PMID:11133155

Structure: Capppp
embryonic cell
Identifier: WBbt:0005883
Parent terms: is a embryonic cell
